Organism: Homo sapiens
Source: Harmonizome dataset GO Biological Process Annotations 2025
Set type: biological process
Association: gene-biological process associations from curated gene annotations
Measurement: association by literature curation

Genes (97):
ARHGEF5, CLASP2, TWF2, NGEF, DAAM2, ARHGAP17, ARHGEF7, BCAS3, BAIAP2, ARHGAP18, CELSR1, ARHGEF19, EPHA3, PDGFA, TESK1, RHOBTB1, HRAS, GRHL3, ABRACL, RHOBTB2, SLC4A2, PEAK3, LOC107987545, RND2, ARHGEF16,
HIP1R, CSF1R, SMIM22, CAPN10, PDGFRB, RAPGEF3, CNN2, CORO1A, EZR, FAM107A, FZD10, DVL3, C1D, RNASE1, GPM6B, PDGFRA, IQGAP2, CRK, PRKCD, TAOK1, TAOK2, EPHA5, RICTOR, MTOR, ARHGEF15,
NEDD9, ABL2, ARHGEF26, OR2A4, DAPK3, PGAP1, BST2, PTK2B, ROCK1, RND3, DMTN, NAA20, CORO2B, DHDDS, SH3BP1, CCDC88A, EFNA5, HCK, CDK10, TRPM2, CDC42, FSCN1, ABL1, RHOA, RHOF,
ROCK2, ARAP3, F11R, DVL2, ARHGAP44, RHOQ, ODAM, ARAP2, RALA, SIGLEC15, RAC2, RND1, ARAP1, ESAM, MLST8, RHOC, RHOG, SLC48A1, PKN1, BAIAP2L1, NCOA3, ARHGAP35

Set: regulation of actin filament-based process
Any process that modulates the frequency, rate or extent of any cellular process that depends upon or alters the actin cytoskeleton. (Gene Ontology, GO_0032970)
Link: http://amigo.geneontology.org/amigo/term/GO:0032970
